Organism: Homo sapiens
Source: Human Protein Atlas

Genes (165):
ABR, AKAP13, ALS2, ANKRD27, ARFGEF1, ARFGEF2, ARFGEF3, ARHGEF1, ARHGEF10, ARHGEF10L, ARHGEF11, ARHGEF12, ARHGEF15, ARHGEF16, ARHGEF17, ARHGEF18, ARHGEF19, ARHGEF2, ARHGEF25, ARHGEF26, ARHGEF28, ARHGEF3, ARHGEF33, ARHGEF37, ARHGEF38,
ARHGEF39, ARHGEF4, ARHGEF40, ARHGEF5, ARHGEF6, ARHGEF7, ARHGEF9, BCAR3, BCR, C9orf72, CCDC88A, CCDC88C, CCZ1, CYTH1, CYTH2, CYTH3, CYTH4, DENND10, DENND11, DENND1A, DENND1B, DENND1C, DENND2A, DENND2B, DENND2C,
DENND2D, DENND3, DENND4A, DENND4B, DENND4C, DENND5A, DENND5B, DENND6A, DENND6B, DNMBP, DOCK1, DOCK10, DOCK11, DOCK2, DOCK3, DOCK4, DOCK5, DOCK6, DOCK7, DOCK8, DOCK9, ECT2, ECT2L, FARP1, FARP2,
FBXO8, FGD1, FGD2, FGD3, FGD4, FGD5, FGD6, GAPVD1, GBF1, GDPGP1, HERC1, HPS1, HPS4, IQSEC1, KALRN, KNDC1, MADD, MCF2, MCF2L, MCF2L2, MON1A, MYCBP2, NET1, NGEF, NUCB1,
NUCB2, PLCD4, PLCE1, PLEKHG1, PLEKHG2, PLEKHG4, PLEKHG4B, PREX1, PREX2, PSD, PSD3, PSD4, RAB3IL1, RAB3IP, RABIF, RALGDS, RALGPS1, RALGPS2, RANGRF, RAP1GDS1, RAPGEF1, RAPGEF2, RAPGEF3, RAPGEF4, RAPGEF5,
RAPGEF6, RAPGEFL1, RASGEF1A, RASGEF1B, RASGEF1C, RASGRF1, RASGRF2, RASGRP1, RASGRP2, RASGRP3, RASGRP4, RCC1, RCC1L, RCC2, RGL1, RGL2, RGL3, RGL4, RGP1, RIC1, RIC8A, RIC8B, RPGR, SBF1, SBF2,
SERGEF, SH3BP5, SH3BP5L, SMCR8, SOS1, SOS2, SPATA13, TAGAP, TBC1D10A, TIAM1, TIAM2, TRIO, VAV1, VAV2, VAV3

Gene class: Guanine-nucleotide releasing factor
